Organism: Homo sapiens
Source: ChEA3 tissue library, upper GI
Content: genes co-expressed with the factor in samples of this tissue

Co-expressed genes (300):
MORC1, NPM1P24, MIR1915HG, GOLGA2P9, SLC10A1, IGSF22, PTPRN2, AC007229.3, AKAP11, KCNF1, FOXO1, PNLIPRP2, BAD, FRMD5, RP11-401N16.2, RP11-172F4.2, C6orf163, PADI4, TMEM214, SRRM4, SLC25A11, COA4, SELENOI, SSH3, POLR3GL,
CATSPERD, TMEM187, ZKSCAN2, PLK4, SRM, RP11-574F21.3, THOC2, TIMM8A, CHIC2, ARF6, TNFRSF19, SLC39A11, KIF5C, GCLC, DHRS1, SRR, CTC-550B14.1, TMEM86A, RPL13AP2, RP11-465N4.2, TMEM25, INO80C, BCRP2, YME1L1, USP16,
PDE4A, ZNF12, RP11-353H3.1, REV3L, LIN54, CDYL, HDX, KIAA2013, TSSK3, MTCO3P12, TRAPPC3, HIC1, CCDC159, ZNF418, RP11-452D2.2, RASSF8, STAU2, CMC4, NABP2, BNIPL, ANKRD46, EPHB2, SMKR1, GS1-124K5.12, SKA2,
PSMD7, RPL7P32, RPL23AP7, RP11-52B19.10, C11orf68, ASNSD1, CABLES1, GTF2H1, GRSF1, FANCD2, RABGEF1, CNNM1, GLIS2, IQCE, CEP19, CEP41, RPL23AP74, ZNF443, ZNF91, PRKAB2, NIM1K, CIP2A, METTL3, PSPN, FLG2,
HSD17B11, ARHGAP11B, VIRMA, RARA, IPO8, DCLK2, MRPL17, MTLN, SYT17, MTRNR2L7, ZNF396, GINS4, NHP2, DACH1, ZNF101, PDE1A, SSPOP, IFT57, CMBL, CCDC149, CD28, VAMP1, ACAD10, SFT2D3, TRIM44,
SF3B5, STAC2, RP11-744K17.8, NLRP3, FFAR2, PBRM1, PALM2AKAP2, ACO1, GALNS, CT55, ARGFXP1, TM6SF2, AL138479.3, ZNF8, CRYL1, TOB2, ZNF655, MBLAC2, TRAPPC2, TMEM39A, THOC5, ATP5PF, TMEM62, GASK1B, SCN7A,
RWDD3, RP11-100N21.1, TMEM167A, ZNF571, BCAR1, FBXL8, RALYL, RP11-762I7.5, NKAPP1, C2orf92, PBX3, HEXA, KPNA3, MFGE8, IMPACT, GTF2H5, MTATP8P2, GLYR1, UBL7, AP005901.1, MAP3K13, IK, E2F5, RPL23AP82, GGPS1,
SRGAP2D, P2RY11, POLR1C, LZTS2, OTOA, NDUFA3, LSM11, KCTD7, FAM106A, GPAA1, CTRL, STK33P1, SEPTIN8, SLC4A7, FAM111A, SNUPN, AC090602.2, NNAT, RP11-758I14.3, PPP1R35, ZNF286B, TRIM60P16, TMEM11, PKNOX2, RPL31P11,
BRIX1, PLGLB1, RPL36AL, CT62, MTCO1P40, COPS9, PEX5L, SLC22A20P, NUDCD1, AKNA, AC008132.13, KRT26, RP11-55K22.2, UCP3, TBC1D23, RPL23AP77, PON1, TMEM78, PXMP4, TRIM37, FAM133CP, CENPBD2P, ELK4, GRM8, PKNOX1,
ETV5, PRAMEF17, THTPA, MOAP1, HNRNPLL, ELOF1, FAM193B, CCL14, KCNIP1, NMT2, AL513412.1, POU3F2, MTHFD1, POLR2M, ZNF816-ZNF321P, ARPIN-AP3S2, DDAH2, RP11-465I4.3, LSM2, RP1-146I3.1, H2AX, PDZD7, ZNF713, STXBP1, RAB33B,
RFK, KNG1, PRTFDC1, PARK7, MRPL33, HMGN5, SEC14L6, TANGO2, FFAR4, FRMD4A, PTAR1, ZNF112, MCCC1, DHX15, AZI2, FXYD1, TIMM29, RPL36A, GABRB3, RP13-492C18.2, CBLN3, RFX2, SLC25A48, TOMM70, CGNL1,
ARX, PIANP, FRG1, DTX1, HAL, EGLN1, RNF2, RAB3GAP1, CFAP157, ACAN, NBPF26, COMMD3, TMEM33, EIF2B1, SLCO1A2, ADAM19, NSMCE3, ENY2, SMIM15, SUGP1, CAMLG, SEMA6D, RP11-162G10.1, TPTEP1, HTR1DP1

Transcription factor: ZNF662 (zinc finger protein 662)
